Transcription factor: ZNF574 (zinc finger protein 574)
Species: Homo sapiens
Database: TransmiR v3, ChIP-seq

Level 1: binding at a predicted promoter (172):
hsa-let-7i, hsa-mir-10393, hsa-mir-10394, hsa-mir-10395, hsa-mir-10396a, hsa-mir-10396b, hsa-mir-10397, hsa-mir-10398, hsa-mir-10400, hsa-mir-10401, hsa-mir-11181, hsa-mir-1183, hsa-mir-1184-1, hsa-mir-1199, hsa-mir-12114, hsa-mir-12119, hsa-mir-12122, hsa-mir-12127, hsa-mir-12130, hsa-mir-12136, hsa-mir-1227, hsa-mir-1228, hsa-mir-1234, hsa-mir-1250, hsa-mir-1268b,
hsa-mir-1271, hsa-mir-128-1, hsa-mir-1289-1, hsa-mir-129-2, hsa-mir-1301, hsa-mir-1302-10, hsa-mir-1302-2, hsa-mir-1302-3, hsa-mir-1302-9, hsa-mir-1305, hsa-mir-130b, hsa-mir-1343, hsa-mir-143, hsa-mir-145, hsa-mir-146b, hsa-mir-153-1, hsa-mir-1538, hsa-mir-190a, hsa-mir-191, hsa-mir-192, hsa-mir-193b, hsa-mir-194-2, hsa-mir-196a-1, hsa-mir-197, hsa-mir-219a-1,
hsa-mir-23b, hsa-mir-24-1, hsa-mir-2467, hsa-mir-26a-1, hsa-mir-27b, hsa-mir-2861, hsa-mir-301b, hsa-mir-3122, hsa-mir-3124, hsa-mir-3155a, hsa-mir-3180-3, hsa-mir-3180-4, hsa-mir-3184, hsa-mir-3188, hsa-mir-330, hsa-mir-335, hsa-mir-338, hsa-mir-340, hsa-mir-3648-1, hsa-mir-3648-2, hsa-mir-365a, hsa-mir-3678, hsa-mir-3680-2, hsa-mir-3691, hsa-mir-3913-1,
hsa-mir-3913-2, hsa-mir-3921, hsa-mir-3928, hsa-mir-3960, hsa-mir-425, hsa-mir-4440, hsa-mir-4441, hsa-mir-4444-1, hsa-mir-4469, hsa-mir-4477a, hsa-mir-4520-2, hsa-mir-4522, hsa-mir-4536-1, hsa-mir-4536-2, hsa-mir-4633, hsa-mir-4638, hsa-mir-4660, hsa-mir-4667, hsa-mir-4678, hsa-mir-4690, hsa-mir-4709, hsa-mir-4712, hsa-mir-4716, hsa-mir-4726, hsa-mir-4728,
hsa-mir-4734, hsa-mir-4737, hsa-mir-4746, hsa-mir-4750, hsa-mir-4751, hsa-mir-4754, hsa-mir-4757, hsa-mir-4785, hsa-mir-4793, hsa-mir-4795, hsa-mir-4796, hsa-mir-486-1, hsa-mir-5004, hsa-mir-5088, hsa-mir-5093, hsa-mir-5187, hsa-mir-5194, hsa-mir-548al, hsa-mir-548aw, hsa-mir-548f-3, hsa-mir-555, hsa-mir-5584, hsa-mir-564, hsa-mir-568, hsa-mir-5692c-2,
hsa-mir-5696, hsa-mir-5703, hsa-mir-5704, hsa-mir-5708, hsa-mir-5787, hsa-mir-604, hsa-mir-6073, hsa-mir-6081, hsa-mir-617, hsa-mir-618, hsa-mir-626, hsa-mir-632, hsa-mir-6505, hsa-mir-651, hsa-mir-6515, hsa-mir-657, hsa-mir-658, hsa-mir-670, hsa-mir-6724-1, hsa-mir-6724-2, hsa-mir-6724-3, hsa-mir-6724-4, hsa-mir-6728, hsa-mir-6737, hsa-mir-6753,
hsa-mir-6755, hsa-mir-6775, hsa-mir-6787, hsa-mir-6789, hsa-mir-6796, hsa-mir-6810, hsa-mir-6825, hsa-mir-6835, hsa-mir-6842, hsa-mir-6859-2, hsa-mir-6872, hsa-mir-7-3, hsa-mir-760, hsa-mir-7703, hsa-mir-7705, hsa-mir-7976, hsa-mir-8075, hsa-mir-885, hsa-mir-938, hsa-mir-9718, hsa-mir-9903, hsa-mir-9986

Level 2: binding at a promoter supported by high-throughput data (329):
hsa-mir-4449, hsa-mir-1288, hsa-mir-1307, hsa-mir-4438, hsa-mir-4688, hsa-mir-4777, hsa-mir-578, hsa-mir-6865, hsa-mir-6837, hsa-mir-8077, hsa-mir-2277, hsa-mir-4677, hsa-mir-4639, hsa-mir-1287, hsa-mir-544b, hsa-mir-588, hsa-mir-6800, hsa-mir-3614, hsa-mir-558, hsa-mir-609, hsa-mir-7851, hsa-mir-6882, hsa-mir-1825, hsa-mir-6843, hsa-mir-4781,
hsa-mir-4534, hsa-mir-4504, hsa-mir-4517, hsa-mir-6879, hsa-mir-3121, hsa-mir-4512, hsa-mir-877, hsa-mir-6798, hsa-mir-4707, hsa-mir-30b, hsa-mir-4706, hsa-mir-423, hsa-mir-4317, hsa-mir-1285-1, hsa-mir-1296, hsa-mir-4651, hsa-mir-624, hsa-mir-941-4, hsa-mir-1181, hsa-mir-6511b-2, hsa-mir-5591, hsa-mir-3158-1, hsa-mir-6084, hsa-mir-4453, hsa-mir-7110,
hsa-mir-623, hsa-mir-6786, hsa-mir-6733, hsa-mir-3936, hsa-mir-5006, hsa-mir-4676, hsa-mir-1294, hsa-mir-941-1, hsa-mir-103a-2, hsa-mir-941-3, hsa-mir-6859-1, hsa-mir-6885, hsa-mir-6859-3, hsa-mir-6874, hsa-mir-4786, hsa-mir-6889, hsa-mir-3136, hsa-mir-647, hsa-mir-576, hsa-mir-7108, hsa-mir-6873, hsa-mir-21, hsa-mir-3941, hsa-mir-586, hsa-mir-5697,
hsa-mir-6514, hsa-mir-4663, hsa-mir-6750, hsa-mir-3133, hsa-mir-2116, hsa-mir-6847, hsa-mir-940, hsa-mir-4295, hsa-mir-5587, hsa-mir-4448, hsa-mir-589, hsa-mir-939, hsa-mir-6861, hsa-mir-3654, hsa-mir-3942, hsa-mir-765, hsa-mir-6759, hsa-mir-4779, hsa-mir-6844, hsa-mir-4511, hsa-mir-3165, hsa-mir-6758, hsa-mir-943, hsa-mir-103a-1, hsa-mir-3607,
hsa-mir-6070, hsa-mir-3939, hsa-mir-6862-1, hsa-mir-6783, hsa-mir-6806, hsa-mir-3912, hsa-mir-6852, hsa-mir-6726, hsa-mir-591, hsa-mir-1236, hsa-mir-5000, hsa-mir-1914, hsa-mir-4727, hsa-mir-548e, hsa-mir-4515, hsa-mir-6834, hsa-mir-324, hsa-mir-5582, hsa-mir-6855, hsa-mir-6743, hsa-mir-671, hsa-mir-4721, hsa-mir-548a-3, hsa-mir-4761, hsa-mir-3653,
hsa-mir-597, hsa-mir-5091, hsa-mir-3128, hsa-mir-6790, hsa-mir-6734, hsa-mir-3150a, hsa-mir-5089, hsa-mir-3130-2, hsa-mir-941-2, hsa-mir-3064, hsa-mir-3192, hsa-mir-6826, hsa-mir-4685, hsa-mir-4646, hsa-mir-25, hsa-mir-4523, hsa-mir-1253, hsa-mir-4498, hsa-mir-3677, hsa-mir-6739, hsa-mir-621, hsa-mir-1291, hsa-mir-6516, hsa-mir-6749, hsa-mir-4485,
hsa-mir-4755, hsa-mir-491, hsa-mir-6816, hsa-mir-6853, hsa-mir-3160-1, hsa-mir-3146, hsa-mir-6501, hsa-mir-762, hsa-mir-3917, hsa-mir-1278, hsa-mir-6812, hsa-mir-7109, hsa-mir-7150, hsa-mir-6884, hsa-mir-611, hsa-mir-3651, hsa-mir-4749, hsa-mir-6809, hsa-mir-5090, hsa-mir-5581, hsa-mir-4774, hsa-mir-1248, hsa-mir-6869, hsa-mir-548o-2, hsa-mir-548ar,
hsa-mir-4738, hsa-mir-6864, hsa-mir-3610, hsa-mir-593, hsa-mir-186, hsa-mir-6785, hsa-mir-5047, hsa-mir-3618, hsa-mir-4658, hsa-mir-3181, hsa-mir-548u, hsa-mir-3655, hsa-mir-630, hsa-mir-6776, hsa-mir-106b, hsa-mir-93, hsa-mir-4664, hsa-mir-6878, hsa-mir-550a-3, hsa-mir-4745, hsa-mir-3115, hsa-mir-6829, hsa-mir-6766, hsa-mir-664a, hsa-mir-6125,
hsa-mir-4503, hsa-mir-6866, hsa-mir-562, hsa-mir-32, hsa-mir-6752, hsa-mir-640, hsa-mir-6838, hsa-mir-499a, hsa-mir-95, hsa-mir-4467, hsa-mir-320b-2, hsa-mir-6751, hsa-mir-6804, hsa-mir-484, hsa-mir-1306, hsa-mir-6770-3, hsa-mir-4771-2, hsa-mir-6797, hsa-mir-4720, hsa-mir-5586, hsa-mir-636, hsa-mir-5009, hsa-mir-548b, hsa-mir-30e, hsa-mir-4723,
hsa-mir-6781, hsa-mir-627, hsa-mir-641, hsa-mir-4765, hsa-mir-4782, hsa-mir-4470, hsa-mir-4519, hsa-mir-5588, hsa-mir-5094, hsa-mir-4434, hsa-mir-6822, hsa-mir-3656, hsa-mir-6802, hsa-mir-320a, hsa-mir-3177, hsa-mir-5001, hsa-mir-4644, hsa-mir-3684, hsa-mir-548at, hsa-mir-1303, hsa-mir-6840, hsa-mir-6877, hsa-mir-644a, hsa-mir-1908, hsa-mir-4422,
hsa-let-7g, hsa-mir-1226, hsa-mir-6832, hsa-mir-6817, hsa-mir-625, hsa-mir-3157, hsa-mir-7111, hsa-mir-2278, hsa-mir-659, hsa-mir-6820, hsa-mir-4657, hsa-mir-6824, hsa-mir-3609, hsa-mir-1180, hsa-mir-6506, hsa-mir-933, hsa-mir-3176, hsa-mir-579, hsa-mir-4315-2, hsa-mir-7161, hsa-mir-6854, hsa-mir-1292, hsa-mir-2909, hsa-mir-550a-2, hsa-mir-4784,
hsa-mir-4730, hsa-mir-922, hsa-mir-30d, hsa-mir-3652, hsa-mir-4326, hsa-mir-4804, hsa-mir-6735, hsa-mir-3179-1, hsa-mir-4315-1, hsa-mir-6849, hsa-mir-3179-4, hsa-mir-6856, hsa-mir-941-5, hsa-mir-590, hsa-mir-937, hsa-mir-1304, hsa-mir-3153, hsa-mir-5706, hsa-mir-1293, hsa-mir-4744, hsa-mir-1539, hsa-mir-6803, hsa-mir-601, hsa-mir-3680-1, hsa-mir-4647,
hsa-mir-3611, hsa-mir-580, hsa-mir-30c-1, hsa-mir-6717, hsa-mir-553, hsa-mir-5010, hsa-mir-3140, hsa-mir-140, hsa-mir-6741, hsa-mir-4642, hsa-mir-6848, hsa-mir-6868, hsa-mir-6780b, hsa-mir-1322, hsa-mir-4742, hsa-mir-6890, hsa-mir-4263, hsa-mir-6862-2, hsa-mir-3173, hsa-mir-6805, hsa-mir-548d-1, hsa-mir-6850, hsa-mir-628, hsa-mir-1273c, hsa-mir-6780a,
hsa-mir-6748, hsa-mir-6512, hsa-mir-6851, hsa-mir-3662
